Organism: Homo sapiens
Source: TFLink, small- and large-scale evidence

Targets (43):
- ADAM17 (ADAM metallopeptidase domain 17)
- ADGRG3 (adhesion G protein-coupled receptor G3)
- AMBRA1 (autophagy and beclin 1 regulator 1)
- APOC1 (apolipoprotein C1)
- BCKDK (branched chain keto acid dehydrogenase kinase)
- C9 (complement C9)
- CBX4 (chromobox 4)
- CGA (glycoprotein hormones, alpha polypeptide)
- CLUL1 (clusterin like 1)
- COQ10A (coenzyme Q10A)
- DAB2 (DAB adaptor protein 2)
- DBP (D-box binding PAR bZIP transcription factor)
- DENND4B (DENN domain containing 4B)
- DNAJB5 (DnaJ heat shock protein family (Hsp40) member B5)
- DOT1L (DOT1 like histone lysine methyltransferase)
- DRC10 (dynein regulatory complex subunit 10)
- E2F1 (E2F transcription factor 1)
- EEF2 (eukaryotic translation elongation factor 2)
- EP400P1 (EP400 pseudogene 1)
- FDX2 (ferredoxin 2)
- GTF3C1 (general transcription factor IIIC subunit 1)
- H1-4 (H1.4 linker histone, cluster member)
- IBTK (inhibitor of Bruton tyrosine kinase)
- JMY (junction mediating and regulatory protein, p53 cofactor)
- KLK13 (kallikrein related peptidase 13)
- LHFPL5 (LHFPL tetraspan subfamily member 5)
- MRTFA (myocardin related transcription factor A)
- NXPH3 (neurexophilin 3)
- OXA1L (OXA1L mitochondrial inner membrane insertase)
- PALM (paralemmin)
- PNISR (PNN interacting serine and arginine rich protein)
- POR (cytochrome p450 oxidoreductase)
- RB1CC1 (RB1 inducible coiled-coil 1)
- SERGEF (secretion regulating guanine nucleotide exchange factor)
- SERPINC1 (serpin family C member 1)
- SH2D6 (SH2 domain containing 6)
- SLC25A35 (solute carrier family 25 member 35)
- TIMM13 (translocase of inner mitochondrial membrane 13)
- TMCO6 (transmembrane and coiled-coil domains 6)
- TMEM41B (transmembrane protein 41B)
- TP53INP2 (tumor protein p53 inducible nuclear protein 2)
- UNKL (unk like zinc finger)
- WDR55 (WD repeat domain 55)

Transcription factor: THRA (thyroid hormone receptor alpha)
